GRK3 (G protein-coupled receptor kinase 3)
Homo sapiens, KEA3, PhosD.All library

Content: substrates predicted by PhosD

Predicted substrates (9):
ADRB2 CCKBR CXCR4 GPR37 OPRM1 PTGIR SSTR3 TBXA2R TSHR
